Pastinaca sativa: curated Gene Ontology annotations
Source: UniProt-GOA
Evidence codes: EXP inferred from experiment; IDA direct assay; IEP expression pattern

angelicin synthase activity (molecular function, GO:0102995)
- CYP71AJ4 (Angelicin synthase): enables, EXP PMID:19098286

psoralen synthase (NADPH) activity (molecular function, GO:0102876)
- CYP71AJ3 (Psoralen synthase): enables, EXP PMID:19098286

coumarin biosynthetic process (biological process, GO:0009805)
- CYP71AZ6 (5-OH-xanthotoxin synthase): involved in, IDA PMID:29971079
- CYP71AJ4: involved in, IDA PMID:29971079
- CYP71AJ3: involved in, IDA PMID:29971079
- CYP71AZ3 (6,7,8-trihydroxycoumarin synthase): involved in, IDA PMID:29971079
- CYP71AZ4 (Xanthotoxol synthase): involved in, IDA PMID:29971079

response to wounding (biological process, GO:0009611)
- CYP71AZ6: involved in, IEP PMID:29971079
- CYP71AJ3: involved in, IEP PMID:29971079
- CYP71AZ4: involved in, IEP PMID:29971079
